Organism: Homo sapiens
Source: Harmonizome dataset CTD Gene-Disease Associations
Set type: disease
Association: gene-disease associations by manual literature curation
Measurement: association by literature curation

Genes (379):
PAPPA PTGS2 PLPP3 ABCG5 IRS1 HECTD4 CCL2 ADTRP MIR146B MIR146A APOC3 MRAS ZC3HC1 TERT IRAK1 PON1 CD40LG TRIB1 VEGFA TRAF6 MMP3 JCAD HHIPL1 TCF21 HMOX1
NOS3 MIA3 PDGFD ACE CDKN2B GNB3 LPA DDAH2 APOA5 LDLR ABCG8 NPPB SORT1 WDR12 GUCY1A1 LIPA ESR2 APCS MRPS6 GDF15 TLR4 CXCL12 ATP2B1 NAT2 EPO
ANKS1A ABO PHACTR1 PCSK9 ESR1 LTA ADAMTS7 SH2B3 KL TNF IL6 TGFB1 EDN1 AGT CASP3 NPPA LEP BCL2 CAT IL1B VCAM1 AKT1 ABCB1 MAPK3 FOS
MMP2 NOS2 IFNG PPARG APOE FASLG CYP3A4 MAPK1 REN MMP9 CXCL8 ICAM1 TP53 INS LPL IGF1 CRP SCARB1 PPARA ADRB1 APOA1 JUN IL12B FAS RELA
CYP2C8 CYP2C9 CCN2 MYC CYBB IL10 ABCB11 NR1I2 NFKBIA CDKN1B MPO COL1A1 SELP SPP1 SERPINE1 CDKN1A SOD2 BAX CYP2D6 THBS1 CYBA LIF CYP1A1 ABCC4 DUSP1
ABCC2 FASN ABCA1 SOD1 EGFR TIMP1 CCL3 NFKB1 CASP1 F2 CASP9 RB1 CCL5 NOX4 TNFRSF1A F3 IL1A HMGCR PLAT ABCC3 NR3C1 SLC22A3 PDGFB FGF2 MYH7
SCD BDNF CEBPB KCNH2 ACACB RHOA APOB IL4 CYP3A5 ADRB2 CXCL10 ACTA2 SLC22A1 CASP7 NCF1 MMP1 IL12A CYP1A2 CASP8 GJA1 CD44 PARP1 GUCY1B1 TIMP2 TFRC
SREBF1 ABCC1 ADIPOQ CYCS ITGB1 EGR1 STAT3 NFE2L2 IL2 BID MYH6 PRKCA CCND1 CYP2B6 EIF2AK3 ALB CDK2 PCK1 BCL2L1 HSPA5 FOSB G6PD BAD CACNA1C UGT1A1
FDFT1 CAV1 TJP1 ANGPT2 RYR2 STAR ATP2A2 MAPK8 HIF1A EPHA4 CD40 CD86 CASP6 GSK3B CTNNB1 PKM GFAP RAC1 RAF1 BIRC5 SFTPB BIRC2 SLC22A5 STAT6 ANGPTL4
FADS2 GSN KLF4 DDIT3 COL3A1 SREBF2 EDNRB VASP AGTR2 EIF4EBP1 NR1H3 FN1 GSTP1 OLR1 IL18 PTEN SLCO1B1 CYP2C19 XBP1 E2F1 STAT1 ITGB2 BGLAP CLU ALOX5AP
CYP2E1 ID2 GSR APP TF PPARGC1A FOSL1 SLC22A2 ARPP21 PECAM1 SRGN PDGFRB CDK4 CXCL2 PRKCD ADRB3 MME TNFSF10 CALR PXN IL13 CDC25A S100A8 SMAD3 KLF10
GSTO1 HADH PTGS1 ADM IGFBP3 PA2G4 CAMK2A CDC42 KDR TRAF2 BIRC3 ACACA GAP43 FABP1 PTGES BCL2L11 GH1 CALCA CRH CFLAR SERPINB2 CSF3 UBE3A MAPK14 TBX21
HSPA8 HDAC1 TGFB2 ACHE CFTR ME1 GCG CD36 ITGA2 VDR FOXO1 H2AX IL5 BCL3 CDC6 PPP1R12A THY1 CREB1 B2M MMP13 PCNA GPX1 CXCR4 XDH PF4
PLAUR FLOT1 CCL11 HGF HSP90AB1 CYP1B1 ATF4 INHBA EGR3 WNT5A PDE5A ACTB OXT F2R ATM VCL F7 CASP4 TNFRSF11A CD14 ALDH1A1 POU5F1 GNAS ODC1 IGF1R
BMP2 ABCB4 PER1 PROS1 ATP5F1E AVP RPS6KB1 PDK4 TH IDO1 HSP90AA1 S100A9 HDAC3 PPBP EDNRA VWF TCF4 TFAP2A TUBB3 GPAM CCR5 PLAU DES GADD45A TGFBR2
BNIP3 FADS1 ARG1 NOS1

Set: Coronary Artery Disease
An artery disease that is characterized by plaque building up along the inner walls of the arteries of the heart resulting in a narrowing of the arteries and a reduced blood supply to the cardiac muscles. (Human Disease Ontology, DOID_3393)
Link: http://ctdbase.org/detail.go?type=disease&acc=MESH:D003324
